GO term: regulation of myeloid cell differentiation
Species: Homo sapiens
Database: Gene Ontology annotations
Description: Any process that modulates the frequency, rate or extent of myeloid cell differentiation.
Identifier: GO:0045637
Parent terms: is a regulation of hemopoiesis
Regulates: regulates myeloid cell differentiation
Child terms with annotated genes: regulation of myeloid leukocyte differentiation (110); negative regulation of myeloid cell differentiation (69); positive regulation of myeloid cell differentiation (99); regulation of erythrocyte differentiation (45); regulation of megakaryocyte differentiation (23); regulation of platelet formation (2)
Aspect: biological process
Evidence codes: IBA biological aspect of ancestor; IEA electronic annotation; NAS non-traceable author statement

Genes annotated directly (4):
- MAFB (MAF bZIP transcription factor B): involved in, IBA
- PURB (purine rich element binding protein B): involved in, NAS PMID:11417483
- RBM15 (RNA binding motif protein 15): involved in, IEA
- ZFPM1 (zinc finger protein, FOG family member 1): involved in, IEA

Further genes annotated to more specific terms (175):
ABCB10, ACIN1, ACVR1B, ACVR2A, ADIPOQ, ANKRD54, APCS, ARNT, BGLAP, BRD1, C1QC, CALCA, CAMK4, CARTPT, CASP8, CCL3, CCR1, CD4, CD74, CDC73, CDK6, CEACAM1, CEBPB, CIB1, CNOT4,
CORO1C, CSF1, CSF3, CTNNBIP1, CTR9, DCSTAMP, DLK1, DUSP18, EEIG1, EIF6, ERFE, ETS1, EVI2B, FADD, FAXDC2, FBN1, FBXW7, FES, FOXO3, FOXP1, FSTL3, GATA1, GLUL, GPR137, GPR137B,
GPR55, H4C1, HAX1, HCLS1, HIF1A, HLA-DRB1, HMGB2, HOXA5, HOXA7, HOXA9, HOXB8, HSF1, HSPA1A, HSPA1B, HSPA9, ID2, IFNG, IL12B, IL17A, IL23A, IL23R, IL34, IL4, IL5, INHA,
INHBA, INPP5D, IRF7, ISG15, KAT7, KDM1A, KISS1, KISS1R, KLF13, L3MBTL1, LDB1, LEF1, LEO1, LIF, LILRB1, LILRB3, LILRB4, LRRC17, LTF, LYN, MAPK14, MED1, MEF2C, MEIS1, MEIS2,
MIMS2, MIR125B1, MIR145, MIR221, MIR222, MIR223, MIR486-1, MPL, MTOR, MTURN, MYB, MYC, NCKAP1L, NEDD9, NOTCH2, OCSTAMP, P4HTM, PAF1, PF4, PITHD1, PLA2G3, POU4F1, POU4F2, PPARGC1B, PPP3CA,
PRDM16, PRKCA, PRKDC, PRMT1, PRMT6, PRXL2A, PTK2B, PTPN2, QKI, RAB7B, RARA, RCOR1, RHEX, RIPK1, RPTOR, RUNX1, SCIN, SKIC8, SPI1, STAC2, STAT1, STAT3, STAT5B, TAL1, TAOK3,
TCTA, TESC, TFE3, TGFB1, THPO, TLR3, TLR4, TM4SF19, TMEM178A, TMEM64, TNF, TNFAIP6, TNFRSF11A, TNFSF11, TRAF6, TREM2, TRIB1, TYROBP, UBASH3B, UNQ5830/PRO19650/PRO19816, ZBTB16, ZFP36, ZFP36L1, ZNF16, ZNF675
